Organism: Homo sapiens
Source: CellMarker 2.0
Tissue: Synovium
Condition: normal

Marker genes (2):
- PDFGRA: experiment (PMID 32499639)
- THY1 (Thy-1 cell surface antigen): experiment (PMID 32499639)

Cell type: Sublining fibroblast, Synovium
Papers: Notch signalling drives synovial fibroblast identity and arthritis pathology. Nature 2020 (PMID 32499639)
